glomerulus development
Xenopus tropicalis, Gene Ontology annotations

The progression of the glomerulus over time from its initial formation until its mature state. The glomerulus is a capillary tuft which forms a close network with the visceral epithelium (podocytes) and the mesangium to form the filtration barrier and is surrounded by Bowman's capsule in nephrons of the vertebrate kidney. The glomerulus is part of the nephron and is restricted to one body segment.

Identifier: GO:0032835
Synonyms: glomerular development
Parent terms: is a animal gross anatomical part developmental process; part of nephron development
Child terms with annotated genes: glomerular basement membrane development (2); pronephric glomerulus development (1); glomerular epithelium development (2); glomerulus vasculature development (1); glomerulus morphogenesis (2); metanephric glomerulus development (1)
Aspect: biological process
Evidence codes: IBA biological aspect of ancestor; ISS sequence or structural similarity

Genes annotated directly (2):
- myo1e (myosin IE, gene 1): involved in, IBA
- tcf21 (transcription factor 21): acts upstream of or within, ISS

Further genes annotated to more specific terms (5):
- col18a1 (collagen type XVIII alpha 1)
- LOC100495290 (collagen alpha-1(I) chain)
- osr1 (odd-skipped related transcription factor 1)
- ptpro (protein tyrosine phosphatase, receptor type O)
- srgap2 (SLIT-ROBO Rho GTPase activating protein 2)
